# resistance to chemicals: decreased (hygromycin B) (part 3 of 3)

Organism: Saccharomyces cerevisiae S288C
Source: Saccharomyces Genome Database phenotype annotations

Genes whose perturbation gives this phenotype, continued:
- SIS2: null, homozygous diploid, systematic mutation set, hygromycin B sensitivity is suppressed by supplementation with 500 mM KCl PMID:22384317
- SIT4: null, classical genetics PMID:20347764; null, systematic mutation set PMID:21724935; null, homozygous diploid, systematic mutation set, hygromycin B sensitivity is not suppressed by supplementation with 500 mM KCl PMID:22384317
- SIW14: null, classical genetics PMID:20347764
- SKI2: null, classical genetics PMID:9566888
- SKI6: conditional, classical genetics PMID:9566888; unspecified, classical genetics, hypersensitive PMID:9335584
- SKI7: null, classical genetics PMID:10074137
- SKN7: null, homozygous diploid, systematic mutation set, moderate growth defect PMID:16729036; null, homozygous diploid, competitive growth PMID:16738548
- SLC1: null, homozygous diploid, systematic mutation set, moderate growth defect PMID:16729036; null, systematic mutation set PMID:21724935
- SLG1: unspecified, classical genetics, hypersensitive PMID:9335584; null, homozygous diploid, systematic mutation set, strong growth defect PMID:16729036; null, homozygous diploid, systematic mutation set, hygromycin B sensitivity is not suppressed by supplementation with 500 mM KCl PMID:22384317
- SLM4: null, homozygous diploid, systematic mutation set, moderate growth defect PMID:16729036; null, homozygous diploid, competitive growth PMID:16738548; null, homozygous diploid, systematic mutation set, hygromycin B sensitivity is suppressed by supplementation with 500 mM KCl PMID:22384317
- SLN1: unspecified, classical genetics, hypersensitive PMID:9335584
- SLT2: null, homozygous diploid, competitive growth PMID:16738548
- SLX5: null, homozygous diploid, systematic mutation set, moderate growth defect PMID:16729036; null, classical genetics, moderate sensitivity to hygromycin B, a compound which impairs translational fidelity PMID:35622489
- SLX8: null, homozygous diploid, systematic mutation set, moderate growth defect PMID:16729036; null, classical genetics, marked sensitivity to hygromycin B, a compound which impairs translational fidelity PMID:35622489
- SMI1: null, homozygous diploid, systematic mutation set, strong growth defect PMID:16729036; null, homozygous diploid, competitive growth PMID:16738548; null, homozygous diploid, systematic mutation set, hygromycin B sensitivity is suppressed by supplementation with 100 mM KCl PMID:22384317
- SMY2: null, classical genetics, increased sensitivity to translation inhibitor hygromycin B PMID:36288698
- SNC2 (SNAP receptor SNC2): null, systematic mutation set PMID:21724935
- SND3: null, homozygous diploid, systematic mutation set, moderate growth defect PMID:16729036; null, homozygous diploid, competitive growth PMID:16738548
- SNF3: unspecified, classical genetics, hypersensitive PMID:9335584; null, homozygous diploid, systematic mutation set, hygromycin B sensitivity is suppressed by supplementation with 500 mM KCl PMID:22384317
- SNF7: null, homozygous diploid, systematic mutation set, strong growth defect PMID:16729036; null, homozygous diploid, competitive growth PMID:16738548
- SNF8: null, homozygous diploid, systematic mutation set, strong growth defect PMID:16729036; null, homozygous diploid, competitive growth PMID:16738548
- SNT309: null, systematic mutation set PMID:21724935
- SNX3: null, homozygous diploid, systematic mutation set, hygromycin B sensitivity is not suppressed by supplementation with 500 mM KCl PMID:22384317
- SNX4: null, systematic mutation set PMID:21724935
- SOH1: null, systematic mutation set PMID:21724935
- SPC2: null, homozygous diploid, competitive growth PMID:16738548
- SPF1: null, classical genetics, hypersensitive PMID:10361284; null, homozygous diploid, systematic mutation set, strong growth defect PMID:16729036; null, homozygous diploid, competitive growth PMID:16738548
- SPT20: null, systematic mutation set PMID:21724935; null, homozygous diploid, systematic mutation set, hygromycin B sensitivity is not suppressed by supplementation with 500 mM KCl PMID:22384317
- SPT21: null, homozygous diploid, systematic mutation set, strong growth defect PMID:16729036
- SPT7: null, systematic mutation set PMID:21724935
- SRB2: null, homozygous diploid, systematic mutation set, strong growth defect PMID:16729036; null, homozygous diploid, competitive growth PMID:16738548; null, homozygous diploid, systematic mutation set, hygromycin B sensitivity is not suppressed by supplementation with 500 mM KCl PMID:22384317
- SRB5: null, classical genetics PMID:12395202; null, systematic mutation set PMID:21724935; null, homozygous diploid, systematic mutation set, hygromycin B sensitivity is not suppressed by supplementation with 500 mM KCl PMID:22384317
- SRF1: null, homozygous diploid, competitive growth PMID:16738548; null, homozygous diploid, systematic mutation set, hygromycin B sensitivity is suppressed by supplementation with 100 mM KCl PMID:22384317
- SRN2: null, homozygous diploid, competitive growth PMID:16738548
- SRO7: null, homozygous diploid, systematic mutation set, moderate growth defect PMID:16729036; null, homozygous diploid, competitive growth PMID:16738548
- SSE1: null, systematic mutation set PMID:21724935; null, homozygous diploid, systematic mutation set, hygromycin B sensitivity is suppressed by supplementation with 100 mM KCl PMID:22384317
- SSM4: null, classical genetics PMID:26055716; null, classical genetics, moderately sensitive PMID:32083242; null, classical genetics PMID:33554225; 2 more
- SSN3 (cyclin-dependent serine/threonine protein kinase SSN3): null, systematic mutation set PMID:21724935
- SSZ1: null, homozygous diploid, systematic mutation set, hygromycin B sensitivity is not suppressed by supplementation with 500 mM KCl PMID:22384317
- STB5: null, homozygous diploid, systematic mutation set, moderate growth defect PMID:16729036
- STO1: null, homozygous diploid, systematic mutation set, hygromycin B sensitivity is suppressed by supplementation with 100 mM KCl PMID:22384317
- STP22: null, homozygous diploid, systematic mutation set, moderate growth defect PMID:16729036; null, homozygous diploid, systematic mutation set, hygromycin B sensitivity is suppressed by supplementation with 100 mM KCl PMID:22384317
- STT3: reduction of function, classical genetics PMID:7590309
- SUV3: null, classical genetics PMID:21810245
- SWA2: null, homozygous diploid, systematic mutation set, strong growth defect PMID:16729036; null, homozygous diploid, systematic mutation set, hygromycin B sensitivity is suppressed by supplementation with 500 mM KCl PMID:22384317; null, classical genetics PMID:22851130
- SWC3 (Swc3p): null, systematic mutation set PMID:21724935
- SWC5 (Swc5p): null, systematic mutation set PMID:21724935
- SWF1: null, homozygous diploid, systematic mutation set, strong growth defect PMID:16729036; null, homozygous diploid, competitive growth PMID:16738548
- SWI3: null, homozygous diploid, systematic mutation set, moderate growth defect PMID:16729036; null, systematic mutation set PMID:21724935
- SWI6: null, systematic mutation set PMID:21724935
- SYS1: null, homozygous diploid, competitive growth PMID:16738548; null, systematic mutation set PMID:21724935; null, homozygous diploid, systematic mutation set, hygromycin B sensitivity is suppressed by supplementation with 500 mM KCl PMID:22384317
- TAF14: null, homozygous diploid, systematic mutation set, moderate growth defect PMID:16729036; null, systematic mutation set PMID:20043226; null, systematic mutation set PMID:21724935; 1 more
- TCO89: null, homozygous diploid, competitive growth PMID:16738548
- THO2: null, homozygous diploid, systematic mutation set, moderate growth defect PMID:16729036; null, homozygous diploid, systematic mutation set, hygromycin B sensitivity is suppressed by supplementation with 100 mM KCl PMID:22384317
- THP1: null, systematic mutation set PMID:21724935
- TIF3: null, systematic mutation set PMID:21724935
- TIF4631: null, homozygous diploid, systematic mutation set, strong growth defect PMID:16729036; null, homozygous diploid, systematic mutation set, hygromycin B sensitivity is not suppressed by supplementation with 500 mM KCl PMID:22384317
- TLG2: null, homozygous diploid, systematic mutation set, strong growth defect PMID:16729036; null, systematic mutation set PMID:21724935; null, homozygous diploid, systematic mutation set, hygromycin B sensitivity is not suppressed by supplementation with 500 mM KCl PMID:22384317
- TOM1: null, classical genetics, highly sensitive; Tom1p confers resistance to hygromycin B (25, 50, 75 ug/ml) PMID:32083242
- TPD3: null, systematic mutation set PMID:20043226
- TRK1: null, homozygous diploid PMID:15126631; null, homozygous diploid, competitive growth PMID:16738548; null, systematic mutation set PMID:21724935; 2 more
- TRK2: null, classical genetics PMID:33640956
- TRM9: null, homozygous diploid, systematic mutation set, strong growth defect PMID:16729036
- TRR1: null, classical genetics PMID:18271751
- TRS65: null, homozygous diploid, systematic mutation set, moderate growth defect PMID:16729036; null, homozygous diploid, competitive growth PMID:16738548; null, systematic mutation set PMID:21724935
- TRS85: null, homozygous diploid, competitive growth PMID:16738548; null, systematic mutation set PMID:21724935
- TSA1: null, classical genetics PMID:18271751; reduction of function, classical genetics PMID:18271751
- TSR3: null, classical genetics PMID:27084949
- TUP1: null, systematic mutation set PMID:20043226; null, systematic mutation set PMID:21724935; null, homozygous diploid, systematic mutation set, hygromycin B sensitivity is suppressed by supplementation with 100 mM KCl PMID:22384317
- UBC4 (E2 ubiquitin-conjugating protein UBC4): null, classical genetics PMID:16118187
- UBC6: null, classical genetics, sensitive to proteotoxic stress causes by hygromycin B; greater defect in a ubc6-Δ ubc7-Δ double mut PMID:39139584
- UBC7: null, classical genetics, sensitive to proteotoxic stress causes by hygromycin B; greater defect than a ubc6 null mutant; grea PMID:39139584
- UBP7: null, homozygous diploid, competitive growth PMID:16738548
- UBR1: null, classical genetics PMID:33554225; null, classical genetics PMID:34095778
- UBX2: null, homozygous diploid, systematic mutation set, strong growth defect PMID:16729036; null, homozygous diploid, competitive growth PMID:16738548
- UBX4: null, homozygous diploid, systematic mutation set, hygromycin B sensitivity is suppressed by supplementation with 500 mM KCl PMID:22384317
- UFD1: conditional, classical genetics, semi-permissive temperature (30°C) PMID:23358411
- UFD2: null, classical genetics, marked growth defect in the presence of hygromycin B, a compound which impairs translational fidelit PMID:42459346
- UMP1: null, homozygous diploid, systematic mutation set, strong growth defect PMID:16729036
- URE2: null, homozygous diploid, systematic mutation set, hygromycin B sensitivity is suppressed by supplementation with 100 mM KCl PMID:22384317
- VAC14: null, homozygous diploid, systematic mutation set, strong growth defect PMID:16729036
- VAM10: null, homozygous diploid, competitive growth PMID:16738548
- VAM3: null, homozygous diploid, competitive growth PMID:16738548; null, systematic mutation set PMID:21724935; null, homozygous diploid, systematic mutation set, hygromycin B sensitivity is suppressed by supplementation with 100 mM KCl PMID:22384317
- VAM6: null, homozygous diploid, systematic mutation set, strong growth defect PMID:16729036; null, homozygous diploid, competitive growth PMID:16738548; null, systematic mutation set PMID:21724935
- VAM7: null, homozygous diploid, systematic mutation set, strong growth defect PMID:16729036; null, homozygous diploid, competitive growth PMID:16738548; null, systematic mutation set PMID:21724935; 1 more
- VAN1: unspecified, classical genetics PMID:2014241; unspecified, classical genetics, hypersensitive PMID:9335584; null, homozygous diploid, systematic mutation set, moderate growth defect PMID:16729036; 2 more
- VID22: null, homozygous diploid, systematic mutation set, moderate growth defect PMID:16729036; null, systematic mutation set PMID:21724935
- VIK1: null, classical genetics, moderate increase in sensitivity to hygromycin B, a drug that causes ribosomal mRNA miscoding PMID:39841550
- VMA1: null, homozygous diploid, systematic mutation set, moderate growth defect PMID:16729036
- VMA10: null, homozygous diploid, systematic mutation set, moderate growth defect PMID:16729036
- VMA22: null, homozygous diploid, systematic mutation set, moderate growth defect PMID:16729036; null, systematic mutation set PMID:21724935
- VMA4: null, systematic mutation set PMID:21724935
- VMR1: null, classical genetics PMID:20846144
- VMS1: null, homozygous diploid, systematic mutation set, strong growth defect PMID:16729036; null, homozygous diploid, competitive growth PMID:16738548
- VNX1: null, classical genetics PMID:17588950
- VPH1: null, systematic mutation set PMID:21724935
- VPH2: null, homozygous diploid, systematic mutation set, moderate growth defect PMID:16729036; null, systematic mutation set PMID:21724935; null, homozygous diploid, systematic mutation set, hygromycin B sensitivity is suppressed by supplementation with 100 mM KCl PMID:22384317
- VPS1: null, classical genetics PMID:10905355; null, systematic mutation set PMID:21724935; null, homozygous diploid, systematic mutation set, hygromycin B sensitivity is suppressed by supplementation with 500 mM KCl PMID:22384317
- VPS13: null, homozygous diploid, systematic mutation set, strong growth defect PMID:16729036; null, homozygous diploid, competitive growth PMID:16738548
- VPS15: null, systematic mutation set PMID:21724935
- VPS16: null, homozygous diploid, systematic mutation set, strong growth defect PMID:16729036; null, systematic mutation set PMID:21724935; null, homozygous diploid, systematic mutation set, hygromycin B sensitivity is not suppressed by supplementation with 500 mM KCl PMID:22384317
- VPS20 (ESCRT-III subunit protein VPS20): null, homozygous diploid, systematic mutation set, strong growth defect PMID:16729036; null, homozygous diploid, competitive growth PMID:16738548; null, homozygous diploid, systematic mutation set, hygromycin B sensitivity is suppressed by supplementation with 100 mM KCl PMID:22384317
- VPS21: null, homozygous diploid, systematic mutation set, moderate growth defect PMID:16729036; null, homozygous diploid, competitive growth PMID:16738548; null, systematic mutation set PMID:21724935; 1 more
- VPS24: null, homozygous diploid, systematic mutation set, strong growth defect PMID:16729036; null, homozygous diploid, competitive growth PMID:16738548; null, homozygous diploid, systematic mutation set, hygromycin B sensitivity is suppressed by supplementation with 100 mM KCl PMID:22384317
- VPS25: null, homozygous diploid, systematic mutation set, strong growth defect PMID:16729036; null, homozygous diploid, competitive growth PMID:16738548
- VPS27: null, homozygous diploid, systematic mutation set, strong growth defect PMID:16729036; null, homozygous diploid, competitive growth PMID:16738548; null, homozygous diploid, systematic mutation set, hygromycin B sensitivity is suppressed by supplementation with 100 mM KCl PMID:22384317
- VPS28: null, homozygous diploid, systematic mutation set, moderate growth defect PMID:16729036
- VPS29: null, homozygous diploid, competitive growth PMID:16738548; null, systematic mutation set PMID:21724935; null, homozygous diploid, systematic mutation set, hygromycin B sensitivity is suppressed by supplementation with 500 mM KCl PMID:22384317
- VPS3: null, homozygous diploid, systematic mutation set, hygromycin B sensitivity is suppressed by supplementation with 500 mM KCl PMID:22384317
- VPS30: null, homozygous diploid, systematic mutation set, hygromycin B sensitivity is suppressed by supplementation with 100 mM KCl PMID:22384317
- VPS33: null, classical genetics PMID:10905355; null, homozygous diploid, systematic mutation set, hygromycin B sensitivity is not suppressed by supplementation with 500 mM KCl PMID:22384317
- VPS34: null, classical genetics PMID:10905355; null, systematic mutation set PMID:20043226; null, systematic mutation set PMID:21724935
- VPS35: null, homozygous diploid, systematic mutation set, strong growth defect PMID:16729036; null, homozygous diploid, competitive growth PMID:16738548; null, systematic mutation set PMID:21724935
- VPS36: null, homozygous diploid, systematic mutation set, strong growth defect PMID:16729036; null, homozygous diploid, competitive growth PMID:16738548; null, homozygous diploid, systematic mutation set, hygromycin B sensitivity is suppressed by supplementation with 100 mM KCl PMID:22384317
- VPS38: null, homozygous diploid, systematic mutation set, strong growth defect PMID:16729036; null, homozygous diploid, competitive growth PMID:16738548
- VPS4: null, homozygous diploid, systematic mutation set, strong growth defect PMID:16729036; null, homozygous diploid, competitive growth PMID:16738548; null, homozygous diploid, systematic mutation set, hygromycin B sensitivity is suppressed by supplementation with 100 mM KCl PMID:22384317
- VPS41: null, classical genetics PMID:10905355; null, homozygous diploid, systematic mutation set, strong growth defect PMID:16729036; null, homozygous diploid, competitive growth PMID:16738548; 2 more
- VPS45: null, classical genetics PMID:10905355; null, homozygous diploid, systematic mutation set, strong growth defect PMID:16729036; null, systematic mutation set PMID:20043226
- VPS5: null, homozygous diploid, competitive growth PMID:16738548
- VPS51 (Vps51p): null, homozygous diploid, systematic mutation set, strong growth defect PMID:16729036; null, systematic mutation set PMID:21724935; null, homozygous diploid, systematic mutation set, hygromycin B sensitivity is not suppressed by supplementation with 500 mM KCl PMID:22384317
- VPS52: null, homozygous diploid, systematic mutation set, strong growth defect PMID:16729036; null, homozygous diploid, competitive growth PMID:16738548; null, systematic mutation set PMID:20043226; 2 more
- VPS53 (Vps53p): null, homozygous diploid, systematic mutation set, moderate growth defect PMID:16729036; null, homozygous diploid, systematic mutation set, hygromycin B sensitivity is not suppressed by supplementation with 500 mM KCl PMID:22384317
- VPS54 (Vps54p): null, systematic mutation set PMID:20043226; null, systematic mutation set PMID:21724935; null, homozygous diploid, systematic mutation set, hygromycin B sensitivity is not suppressed by supplementation with 500 mM KCl PMID:22384317
- VPS61: null, homozygous diploid, systematic mutation set, strong growth defect PMID:16729036; null, homozygous diploid, competitive growth PMID:16738548; null, systematic mutation set PMID:21724935
- VPS63: null, homozygous diploid, systematic mutation set, strong growth defect PMID:16729036; null, homozygous diploid, competitive growth PMID:16738548; null, systematic mutation set PMID:21724935
- VPS64: null, homozygous diploid, systematic mutation set, moderate growth defect PMID:16729036
- VPS65: null, homozygous diploid, systematic mutation set, strong growth defect PMID:16729036; null, systematic mutation set PMID:21724935
- VPS69: null, homozygous diploid, systematic mutation set, moderate growth defect PMID:16729036
- VPS71: null, systematic mutation set PMID:21724935
- VPS72 (Vps72p): null, systematic mutation set PMID:21724935
- VPS74: null, homozygous diploid, systematic mutation set, strong growth defect PMID:16729036; null, homozygous diploid, competitive growth PMID:16738548; null, classical genetics PMID:34821548
- VPS75: null, homozygous diploid, systematic mutation set, strong growth defect PMID:16729036; null, homozygous diploid, systematic mutation set, hygromycin B sensitivity is suppressed by supplementation with 500 mM KCl PMID:22384317
- VPS8 (CORVET complex membrane-binding subunit VPS8): null, homozygous diploid, systematic mutation set, strong growth defect PMID:16729036; null, homozygous diploid, competitive growth PMID:16738548; null, homozygous diploid, systematic mutation set, hygromycin B sensitivity is suppressed by supplementation with 100 mM KCl PMID:22384317
- VPS9: null, homozygous diploid, systematic mutation set, strong growth defect PMID:16729036; null, homozygous diploid, competitive growth PMID:16738548; null, homozygous diploid, systematic mutation set, hygromycin B sensitivity is suppressed by supplementation with 100 mM KCl PMID:22384317
- VRG4: unspecified, classical genetics PMID:7877969
- VRP1: null, homozygous diploid, systematic mutation set, strong growth defect PMID:16729036
- WBP1: unspecified, classical genetics PMID:7877969
- WHI3: null, homozygous diploid, systematic mutation set, strong growth defect PMID:16729036; null, homozygous diploid, competitive growth PMID:16738548; null, systematic mutation set PMID:21724935; 1 more
- XRS2: null, homozygous diploid, systematic mutation set, moderate growth defect PMID:16729036; null, systematic mutation set PMID:21724935; null, homozygous diploid, systematic mutation set, hygromycin B sensitivity is suppressed by supplementation with 500 mM KCl PMID:22384317
- YAF9: null, homozygous diploid, systematic mutation set, moderate growth defect PMID:16729036; null, homozygous diploid, competitive growth PMID:16738548; null, systematic mutation set PMID:21724935
- YAL042C-A: null, homozygous diploid, competitive growth PMID:16738548
- YAL056C-A: null, homozygous diploid, systematic mutation set, strong growth defect PMID:16729036; null, homozygous diploid, competitive growth PMID:16738548
- YBL083C: null, homozygous diploid, competitive growth PMID:16738548
- YBR137W: null, classical genetics PMID:21619481
- YCR064C: null, homozygous diploid, competitive growth PMID:16738548
- YDJ1: null, systematic mutation set PMID:21724935; null, classical genetics PMID:22851130
- YDL118W: null, systematic mutation set PMID:21724935
- YDL129W: null, systematic mutation set PMID:20043226
- YDR048C: null, homozygous diploid, systematic mutation set, moderate growth defect PMID:16729036
- YDR290W: null, classical genetics PMID:21810245
- YDR417C: null, homozygous diploid, systematic mutation set, moderate growth defect PMID:16729036; null, systematic mutation set PMID:21724935
- YDR433W: null, homozygous diploid, systematic mutation set, moderate growth defect PMID:16729036
- YDR442W: null, homozygous diploid, systematic mutation set, strong growth defect PMID:16729036
- YDR455C: null, homozygous diploid, competitive growth PMID:16738548
- YER084W: null, homozygous diploid, competitive growth PMID:16738548
- YGL114W: null, classical genetics, mild sensitivity PMID:19767828
- YGL218W: null, systematic mutation set PMID:21724935
- YGR237C: null, systematic mutation set PMID:21724935
- YHR078W: null, homozygous diploid, competitive growth PMID:16738548
- YJL169W: null, homozygous diploid, competitive growth PMID:16738548
- YJL175W: null, systematic mutation set PMID:21724935
- YJL193W (uncharacterized protein): null, homozygous diploid PMID:15126631
- YJR018W: null, systematic mutation set PMID:21724935
- YKE2: null, homozygous diploid, competitive growth PMID:16738548; null, systematic mutation set PMID:21724935
- YKL118W: null, homozygous diploid, systematic mutation set, moderate growth defect PMID:16729036
- YKL136W: null, homozygous diploid, competitive growth PMID:16738548
- YLR111W: null, homozygous diploid, systematic mutation set, strong growth defect PMID:16729036; null, homozygous diploid, competitive growth PMID:16738548
- YLR169W: null, homozygous diploid, competitive growth PMID:16738548
- YLR171W: null, homozygous diploid, competitive growth PMID:16738548
- YLR235C: null, homozygous diploid, systematic mutation set, moderate growth defect PMID:16729036
- YLR358C (uncharacterized protein): null, homozygous diploid, competitive growth PMID:16738548
- YLR374C: null, homozygous diploid, systematic mutation set, moderate growth defect PMID:16729036; null, systematic mutation set PMID:21724935
- YLR402W: null, homozygous diploid, systematic mutation set, moderate growth defect PMID:16729036
- YML009W-B: null, homozygous diploid, competitive growth PMID:16738548; null, systematic mutation set PMID:20043226
- YML012C-A: null, homozygous diploid, systematic mutation set, strong growth defect PMID:16729036; null, homozygous diploid, competitive growth PMID:16738548
- YML094C-A: null, homozygous diploid, competitive growth PMID:16738548
- YMR031W-A: null, systematic mutation set PMID:21724935
- YND1: null, classical genetics PMID:10409709; null, homozygous diploid, competitive growth PMID:16738548
- YNL120C: null, homozygous diploid, systematic mutation set, moderate growth defect PMID:16729036
- YNL296W: null, homozygous diploid, systematic mutation set, strong growth defect PMID:16729036; null, systematic mutation set PMID:21724935
- YNL324W: null, homozygous diploid, systematic mutation set, strong growth defect PMID:16729036
- YOR139C: null, homozygous diploid, systematic mutation set, moderate growth defect PMID:16729036
- YOR200W: null, systematic mutation set PMID:20043226
- YPK1: null, homozygous diploid, competitive growth PMID:16738548
- YPL261C: null, homozygous diploid, competitive growth PMID:16738548; null, systematic mutation set PMID:21724935
- YPR050C: null, homozygous diploid, systematic mutation set, moderate growth defect PMID:16729036; null, homozygous diploid, competitive growth PMID:16738548
- YPR099C: null, systematic mutation set PMID:21724935
- YPS1: null, homozygous diploid, competitive growth PMID:16738548
- YPS7: null, homozygous diploid, systematic mutation set, strong growth defect PMID:16729036; null, homozygous diploid, competitive growth PMID:16738548
- YPT31 (Rab family GTPase YPT31): null, homozygous diploid, competitive growth PMID:16738548
- YPT6: null, homozygous diploid, systematic mutation set, strong growth defect PMID:16729036; null, systematic mutation set PMID:21724935; null, homozygous diploid, systematic mutation set, hygromycin B sensitivity is suppressed by supplementation with 100 mM KCl PMID:22384317
- YPT7: null, homozygous diploid, systematic mutation set, strong growth defect PMID:16729036; null, homozygous diploid, competitive growth PMID:16738548
- YUR1: null, homozygous diploid, competitive growth PMID:16738548
- YVH1: null, systematic mutation set PMID:21724935
- ZAP1: null, homozygous diploid, systematic mutation set, strong growth defect PMID:16729036
- ZUO1: null, homozygous diploid, systematic mutation set, hygromycin B sensitivity is not suppressed by supplementation with 500 mM KCl PMID:22384317; null, classical genetics PMID:22851130

Parent terms: is a resistance to chemicals: decreased
